Organism: Homo sapiens
Source: Enrichr library Rummagene kinases
Set type: gene sets mined from supplementary tables of open-access papers
Resource: https://rummagene.com/

Genes (14):
ACSL3, BMAL1, CXCL1, CXCL2, CXCL3, DDIT4, ENPP2, HRAS, HSD17B11, PGD, PHKG2, PSAT1, SLC38A1, STEAP3

Gene list: PMC8642683-JCMM-25-10950-s004.docx-0-PHKG2 PHKG2
Study: PMC8642683
